CREM
Homo sapiens, miEAA, miRTarBase mature

microRNAs (17):
- hsa-let-7c-5p
- hsa-miR-1288-3p
- hsa-miR-1976
- hsa-miR-30a-5p
- hsa-miR-30b-5p
- hsa-miR-30c-5p
- hsa-miR-30d-5p
- hsa-miR-30e-5p
- hsa-miR-3117-3p
- hsa-miR-3169
- hsa-miR-4312
- hsa-miR-4722-3p
- hsa-miR-4759
- hsa-miR-562
- hsa-miR-6727-3p
- hsa-miR-6747-3p
- hsa-miR-8083
